Organism: Caenorhabditis elegans
Source: WormEnrichr library RNAi Phenotypes WormBase 2018
Set type: genes associated with a phenotype

Genes (62):
lin-40, sex-1, ned-8, parg-2, ula-1, eel-1, skr-8, rfl-1, fbxa-116, aip-1, cld-9, djr-1.1, C25A1.16, tsp-4, ccnk-1, mus-101, garr-1, drd-50, npp-15, gst-38, skr-10, mup-2, rbx-1, rad-50, tsp-5,
sek-1, penr-1, ulp-4, mrg-1, sng-1, cul-1, elo-6, ubc-12, drh-3, skr-7, abts-1, emb-4, pcyt-1, rad-51, tsfm-1, T05E7.4, dnj-22, exos-3, nola-3, gmpr-1, ndx-1, mpk-1, pdr-1, scc-2, skr-2,
fath-1, skr-9, myo-3, rpa-2, rfc-1, tnt-2, skr-1, gcs-1, vps-37, dct-17, Y48A6B.3, wwp-1

Gene set: chemical hypersensitive WBPhenotype:0001918
